# ABC-type oligopeptide transporter activity

Organism: Macaca mulatta
Source: Gene Ontology annotations
Aspect: molecular function
Evidence codes: IEA electronic annotation

Catalysis of the reaction: ATP + H2O + oligopeptide(out) = ADP + phosphate + oligopeptide(in).

Genes annotated directly (1):
- ABCB9 (ATP binding cassette subfamily B member 9): enables, IEA

Identifier: GO:0015421
Synonyms: ABC-type oligopeptide transporter; ATP-dependent oligopeptide transmembrane transporter activity
Parent terms: is a oligopeptide transmembrane transporter activity; is a ABC-type transporter activity
